omeprazole pharmacokinetics pathway
Rattus norvegicus, Rat Genome Database Pathway Ontology annotations

The pathway of processing - absorption, distribution, metabolism or elimination of omeprazole, a representative compound of a class of proton pump inhibitors. Genetic variations can result in changes in the availability of the drug.

Identifier: PW:0000768
Parent terms: is a omeprazole drug pathway
Evidence codes: ISO sequence orthology

Genes annotated directly (2):
- Atp4a (ATPase H+/K+ transporting subunit alpha): ISO from SMPDB
- Atp4b (ATPase H+/K+ transporting subunit beta): ISO from SMPDB
